# GOMF_TRNA_SPECIFIC_RIBONUCLEASE_ACTIVITY

Organism: Mus musculus
Source: MSigDB 2026.2.Mm, GO molecular function

tRNA-specific ribonuclease activity

Members (23):
- Ang (angiogenin, ribonuclease, RNase A family, 5)
- Ang2 (angiogenin, ribonuclease A family, member 2)
- Ang4 (angiogenin, ribonuclease A family, member 4)
- Ang5 (angiogenin, ribonuclease A family, member 5)
- Ang6 (angiogenin, ribonuclease A family, member 6)
- Elac1 (elaC ribonuclease Z 1)
- Elac2 (elaC ribonuclease Z 2)
- Pop1 (processing of precursor 1, ribonuclease P/MRP family, (S. cerevisiae))
- Pop4 (processing of precursor 4, ribonuclease P/MRP family, (S. cerevisiae))
- Pop5 (processing of precursor 5, ribonuclease P/MRP family (S. cerevisiae))
- Pop7 (processing of precursor 7, ribonuclease P family, (S. cerevisiae))
- Prorp (protein only RNase P catalytic subunit)
- Rpp14 (ribonuclease P 14 subunit)
- Rpp21 (ribonuclease P 21 subunit)
- Rpp25 (ribonuclease P/MRP 25 subunit)
- Rpp30 (ribonuclease P/MRP 30 subunit)
- Rpp38 (ribonuclease P/MRP 38 subunit)
- Rpp40 (ribonuclease P 40 subunit)
- Rpph1 (ribonuclease P RNA component H1)
- Rprl2 (ribonuclease P RNA-like 2)
- Rprl3 (ribonuclease P RNA-like 3)
- Tsen2 (tRNA splicing endonuclease subunit 2)
- Tsen34 (tRNA splicing endonuclease subunit 34)

Exact source: GO:0004549
